Organism: Rattus norvegicus
Source: Rat Genome Database disease ontology annotations
Further genes annotated only to more specific terms: 6757
Evidence codes: IDA direct assay; IEP expression pattern; ISO sequence orthology; ISS sequence or structural similarity

Genes annotated directly (405):
- A1cf: ISO from ClinVar PMID:25741868
- Abcb1a (ATP binding cassette subfamily B member 1A): ISO from ClinVar PMID:25741868
- Abcg2: ISO from ClinVar PMID:25741868
- Abraxas1: ISO from ClinVar PMID:25741868
- Ace: susceptibility, ISO PMID:23828384
- Ackr1: ameliorates, ISO PMID:16313795
- Acsl3: ISO PMID:23512947 | disease progression, ISO PMID:28977883
- Adam28: exacerbates, ISO PMID:19549921
- Adipoq (adiponectin, C1Q and collagen domain containing): ISO PMID:16019138; ISO PMID:17192291; ISO PMID:18451143
- Adipor1: ISO PMID:18451143
- Adm: ISO PMID:16841081
- Adsl: IEP PMID:2937404 | severity, ISO PMID:3690833
- Agr2: disease progression, ISO PMID:16598187
- Agt: ISO PMID:23374911; ISO PMID:23828384 | susceptibility, ISO PMID:16823505
- Agtr1a (angiotensin II receptor, type 1a): ISO PMID:23828384
- Aif1l: severity, ISO PMID:30233209
- Aim2: ISO from ClinVar PMID:25741868
- Akr1a1: ISO PMID:25526449
- Akt1: ISO from OMIM; ISO from ClinVar PMID:17611497
- Alox12: disease progression, ISO PMID:19282568
- Alox5ap: ISO PMID:18843019
- Amh: onset, ISO PMID:19820206
- Antxr1: disease progression, ISO PMID:17016666
- Anxa7: disease progression, ISO PMID:15073110
- Aopep: ISO from ClinVar PMID:08128956
- Apc: ISO from ClinVar PMID:25741868; ISS from MouseDO
- Apex1: susceptibility, ISO PMID:18701435
- Apoc3: disease progression, ISO PMID:28715644
- Apoe: susceptibility, ISO PMID:15830139
- Areg: ISO PMID:16438846
- Arid1a: treatment, ISO PMID:26069190
- Asf1b: disease progression, ISO PMID:21179005
- Atm: ISO from OMIM; ISO from ClinVar PMID:10023947; ISO from ClinVar PMID:10330348; 20 more | susceptibility, ISO PMID:11200774
- Atr: ISO from ClinVar PMID:26845104
- Axin2: ISO from ClinVar PMID:21541676
- Bad: disease progression, ISO PMID:17004114
- Bag1: disease progression, ISO PMID:11181661
- Bard1: ISO from ClinVar PMID:11807980; ISO from ClinVar PMID:12832489; ISS from MouseDO | severity, ISO PMID:16152612 | susceptibility, ISO from OMIM; ISO PMID:14550946; ISO PMID:16768547; 1 more
- Bax: disease progression, ISO PMID:17626754
- Bcar1 (BCAR1 scaffold protein, Cas family member): severity, ISO PMID:15448007
- Bcas2: ISO PMID:12169396
- Bcas3: ISO PMID:16855396
- Bcl2l1: ISO PMID:16850344; ISO from ClinVar PMID:25741868
- Becn1: disease progression, ISO PMID:33292020
- Bik: ISO PMID:14633680
- Birc2: ISO PMID:12218061
- Birc6: ISO from ClinVar PMID:25741868
- Bmp4: ISO PMID:17004110
- Bmp6: ISO PMID:17004110
- Bmp7: ISO PMID:17004110
- Bmpr1a: ISO from ClinVar PMID:18823382
- Brca1: ISO from ClinVar PMID:10090482; ISO from ClinVar PMID:10196379; ISO from ClinVar PMID:10200350; 43 more | susceptibility, ISO PMID:18204050; ISO PMID:7907678
- Brca2: ISO from OMIM; ISO from ClinVar PMID:10359546; ISO from ClinVar PMID:10417300; 47 more
- Brip1: ISO from OMIM; ISO from ClinVar PMID:11301010; ISO PMID:18483852 | onset, ISO PMID:11301010 | susceptibility, ISO PMID:17033622; ISO PMID:19536649; ISO PMID:23357080
- Btg2: ISO PMID:16849553
- C8h11orf65: ISO from ClinVar PMID:10330348; ISO from ClinVar PMID:32068069; ISO from ClinVar PMID:32338768; 6 more
- Casp3: ISO PMID:23979166 | severity, ISO PMID:18227733
- Casp7: disease progression, ISO PMID:23979166
- Casp8: ISO from OMIM; ISO from ClinVar PMID:24033266
- Casp9: ISO PMID:17011986
- Cav1: ISO PMID:15375584; ISO PMID:21965771; ISS from MouseDO | disease progression, ISO PMID:21585620
- Cbx7 (chromobox 7): severity, ISO PMID:25351982
- Ccnb1: ISO PMID:19223507 | disease progression, ISO PMID:19957331
- Ccnd2: disease progression, ISO PMID:30308939
- Ccne1: disease progression, ISO PMID:17483245
- Ccng1: treatment, IEP PMID:23791885
- Ccr5: ISO PMID:24301790 | disease progression, ISO PMID:14597737
- Ccr6: disease progression, ISO PMID:21624121
- Cd55 (CD55 molecule (Cromer blood group)): disease progression, ISO PMID:15102687; ISO PMID:18676748
- Cdc25c: ISO PMID:15567944
- Cdc73: exacerbates, ISO PMID:29221126
- Cdh1: ISO from OMIM; ISO from ClinVar PMID:11196175
- Cdh13: ISO PMID:17764565; ISO PMID:8673923
- Cdk1: disease progression, ISO PMID:17956886 | susceptibility, ISO PMID:19377877
- Cdk13: severity, ISO PMID:33292020
- Cdk2: disease progression, ISO PMID:18236071
- Cdk20 (cyclin-dependent kinase 20): ISO from ClinVar PMID:25741868
- Cdk4: disease progression, ISO PMID:16440198
- Cdkn1b: ISO PMID:12244302; ISO PMID:18030569; ISO PMID:18174243
- Cdkn1c: ISO from ClinVar PMID:22634751
- Cdkn2a: ISO from ClinVar PMID:26845104 | susceptibility, ISO PMID:10922411
- Cfb: treatment, ISO PMID:15274022
- Cga: disease progression, ISO PMID:11687975
- Chd1l: ISO from ClinVar PMID:25741868
- Chd4: ISO PMID:28486105
- Chek2 (checkpoint kinase 2): ISO from ClinVar PMID:10617473; ISO from ClinVar PMID:30441849; ISO from ClinVar PMID:30447919; 5 more | susceptibility, ISO PMID:17145815; ISO PMID:18085035
- Chi3l1: severity, ISO PMID:12889595
- Clu: disease progression, ISO PMID:22037783
- Col2a1: ISO from ClinVar PMID:25741868
- Comt: ISO PMID:17507616 | disease progression, ISO PMID:17429315 | susceptibility, ISO PMID:17562079
- Crp: ISO PMID:21139810
- Cryab: ISO from ClinVar PMID:24033266
- Csf1: ISO PMID:18172291
- Csf1r: disease progression, ISO PMID:14734466 | treatment, ISO PMID:25385645
- Csmd3: ISO from ClinVar PMID:25741868
- Csnk2a1: ISO PMID:11827167
- Ctcf: severity, ISO PMID:19737964
- Ctla4: ISO PMID:17825114; ISO PMID:20482250
- Ctnna1: ISO from ClinVar PMID:25741868
- Ctr9: ISO from ClinVar PMID:25741868
- Ctsb: ISO PMID:9508185
- Ctsd: ISO PMID:12140763
- Cyb5r3: susceptibility, ISO PMID:25225034
- Cyp17a1 (cytochrome P450, family 17, subfamily a, polypeptide 1): ISO PMID:12631398
- Cyp19a1: ISO PMID:16875543 | treatment, ISO PMID:23643682; ISO PMID:7053713
- Cyp1a1: ISO PMID:18497059; ISO PMID:21418988
- Cyp1a2: ISO PMID:18497059
- Cyp1b1: susceptibility, ISO PMID:10739169
- Cyp2c6: treatment, ISO PMID:26799162
- Ddr1: ISO PMID:31578591
- Ddx3x: exacerbates, ISO PMID:28761359
- Dll4: disease progression, ISO PMID:20167860
- Drosha: ISO from ClinVar PMID:25741868
- Dusp1: ISO PMID:12618338; ISO PMID:9724088 | disease progression, ISO PMID:19417026 | severity, ISO PMID:22333693
- Dusp6: ISO PMID:12618338
- Ebag9: ISO PMID:12160478
- Eed: ISO from ClinVar PMID:25741868
- Egfr (epidermal growth factor receptor): ISO PMID:17465220
- Egr1: IEP PMID:9212230; ISO PMID:9212230
- Eif3h: ISO PMID:10362802
- Eng: treatment, ISO PMID:11691802
- Epo: ISO PMID:12118093
- Epor: ISO PMID:12118093
- Ercc1: susceptibility, ISO PMID:15958648
- Ercc2 (ERCC excision repair 2, TFIIH core complex helicase subunit): susceptibility, ISO PMID:15598761
- Ercc8 (ERCC excision repair 8, CSA ubiquitin ligase complex subunit): ISO from ClinVar PMID:25741868
- Esco2: ISO from ClinVar PMID:25741868
- Esr1: ISO from OMIM; ISO PMID:17553133; ISS from MouseDO | disease progression, ISO PMID:19320640 | susceptibility, ISO PMID:15604249; ISO PMID:19636371 | treatment, ISO PMID:19011961
- Esr2 (estrogen receptor 2): ISO PMID:17904846 | susceptibility, ISO PMID:14633679; ISO PMID:15604249; ISO PMID:16261413; 5 more | treatment, IDA PMID:23700476
- Exo1: ISO from ClinVar PMID:25741868
- Ext1: ISO from ClinVar PMID:28492532
- F10: ISO PMID:25407022
- F11r: disease progression, ISO PMID:19533747
- F5: ISO PMID:25407022
- F7: ISO PMID:19996301
- Fanca: ISO PMID:23021409
- Fancb: ISO from ClinVar PMID:28492532
- Fancc (FA complementation group C): ISO from ClinVar PMID:08128956; ISO PMID:23028338; ISO from ClinVar PMID:28492532
- Fancd2: ISO PMID:16679306; ISO PMID:23897704; ISO from ClinVar PMID:25741868
- Fance: ISO from ClinVar PMID:25741868
- Fanci: ISO from ClinVar PMID:25741868
- Fas: susceptibility, ISO PMID:17183065
- Fen1: ISO from ClinVar PMID:25741868 | disease progression, ISO PMID:19010819
- Fgf2: disease progression, ISO PMID:14715109 | susceptibility, ISO PMID:12184408
- Fgf8: ISO PMID:10023681
- Fgfr2: ISO PMID:17529967; ISO PMID:17529973 | exacerbates, ISO PMID:23185502
- Fgfr3: ISO PMID:11329138
- Fh: ISO from ClinVar
- Flcn (folliculin): ISO from ClinVar PMID:25741868
- Flna: ISO from ClinVar PMID:25741868
- Flt1: IEP PMID:10604730
- Foxa1: disease progression, ISO PMID:27524420
- Foxd1: ISO from ClinVar PMID:25741868
- Fubp1: exacerbates, ISO PMID:27157613
- Ghr: ISO PMID:17287408
- Ghrh: ISO PMID:1973621
- Gnrh1: severity, ISO PMID:17692113
- Gphn: ISO from ClinVar PMID:25741868
- Gpx1: susceptibility, ISO PMID:14744747
- Grb2: treatment, ISO PMID:17372910
- Gstm1: ISO PMID:15302996 | treatment, ISO PMID:23812950
- Gstp1: treatment, ISO PMID:23812950
- Gstt1 (glutathione S-transferase theta 1): susceptibility, ISO PMID:10564681
- H19: susceptibility, ISO PMID:18708391
- Herpud1: ISO from ClinVar PMID:25741868
- Hfe: susceptibility, ISO PMID:14973098
- Hmmr: susceptibility, ISO from OMIM
- Icam1: ISO PMID:7686390
- Ifng: susceptibility, ISO PMID:15900487
- Igf1: susceptibility, IEP PMID:17584969
- Igf1r: ISO PMID:21047775
- Igf2: ISO PMID:18719053
- Igfbp1 (insulin-like growth factor binding protein 1): ISO PMID:10069662
- Igfbp3: ISO PMID:10069662; ISO PMID:15298948; ISO PMID:17287408
- Igfbp6 (insulin-like growth factor binding protein 6): ISO PMID:10069662
- Igfbp7: ameliorates, ISO PMID:34606580
- Ikbkb (inhibitor of nuclear factor kappa B kinase subunit beta): susceptibility, ISO PMID:22562547
- Il13ra2 (interleukin 13 receptor subunit alpha 2): treatment, ISO PMID:11748276; ISO PMID:17438063
- Il18: ISO PMID:12209760; ISO PMID:19152241
- Il1b: susceptibility, ISO PMID:21653279
- Il6: susceptibility, ISO PMID:17594514
- Insr: ISO PMID:8518410 | severity, ISO PMID:17221153
- Itga1: ISO PMID:9408292
- Jun: ISO PMID:16733206
- Kat2b: severity, ISO PMID:22199269
- Kat5: severity, ISO PMID:22199269
- Kat6b: ISO PMID:23800003
- Kat7 (lysine acetyltransferase 7): severity, ISO PMID:21040551
- Kat8 (lysine acetyltransferase 8): severity, ISO PMID:22199269
- Kdm1a: IEP PMID:23516587 | severity, ISO PMID:22199269
- Kdm3b: severity, ISO PMID:23266085
- Kdm4a (lysine demethylase 4A): severity, ISO PMID:22199269
- Kdm4b (lysine demethylase 4B): severity, ISO PMID:21445275 | treatment, ISO PMID:21445275
- Kdm4c: severity, ISO PMID:24952432
- Kdm5a: severity, ISO PMID:23266085
- Kdm5b: treatment, ISO PMID:21369698
- Kdm5c: severity, ISO PMID:22199269
- Kdm6a: severity, ISO PMID:22199269
- Kdm8: ISO PMID:20457893
- Kdr: ISO PMID:10371349
- Kiss1r: severity, ISO PMID:17914099
- Kit (KIT proto-oncogene receptor tyrosine kinase): ISO from ClinVar PMID:25741868
- Klk1c10: ISO PMID:10069662
- Klk4: disease progression, ISO PMID:18687310 | severity, ISO PMID:19190825
- Kmt2b: severity, ISO PMID:24491801
- Kmt2d (lysine methyltransferase 2D): ISO PMID:23754336
- Kmt2e: ISO PMID:23754336
- Kras: ISO from OMIM; ISO from ClinVar PMID:15696205; ISO PMID:19820367; 1 more
- Krt81: susceptibility, ISO PMID:32678982
- Krtap9-1-ps1: ISO from ClinVar PMID:25741868
- Krtap9-7: ISO from ClinVar PMID:25741868
- Ksr1: disease progression, ISO PMID:24909178
- L3mbtl1: severity, ISO PMID:21837478
- Lcp1: ISO from ClinVar PMID:25741868
- Lep: ISO PMID:16019138
- Leprotl1: ISO from ClinVar PMID:25741868
- Letmd1: ISO PMID:19208263
- Lhcgr: ISO PMID:17709176 | onset, ISO PMID:12679452 | severity, ISO PMID:17692113
- Lifr: ISO from ClinVar PMID:25741868
- Lnpep: ISO PMID:10508127
- Lrp12: ISO from ClinVar PMID:25741868
- Lsp1: ISO PMID:26191300 | susceptibility, ISO PMID:21127985
- Lta: susceptibility, ISO PMID:11841482; ISO PMID:18409070
- Manf: susceptibility, ISO PMID:8971156
- Map2k1: ISO PMID:10216485
- Map2k2: ISO PMID:10216485
- Map2k3: ISO PMID:12618338; ISO PMID:24233520
- Map2k7 (mitogen activated protein kinase kinase 7): ISO PMID:32601196 | exacerbates, ISO PMID:21317887
- Map3k1: ISO PMID:17529967; ISO PMID:18036273 | disease progression, ISO PMID:17997823
- Map3k8: ISO PMID:10490831
- Mapk1: ISO PMID:15928662
- Mapk15: disease progression, ISO PMID:12917323
- Mapt: disease progression, ISO PMID:18668363
- Mc1r: ISO from ClinVar PMID:10631149
- Mcph1 (microcephalin 1): severity, ISO PMID:23296058
- Mdm2: IEP PMID:15844214
- Mgmt (O-6-methylguanine-DNA methyltransferase): severity, ISO PMID:15741301 | susceptibility, ISO PMID:16014702
- Mier3: disease progression, ISO PMID:34242623 | exacerbates, ISO PMID:34242623
- Mir143: ISO PMID:32104069
- Mir145: ISO PMID:32104069
- Mir152: ISO PMID:26958084
- Mir21: IEP PMID:32157513; ISO PMID:22638884; ISO PMID:32104069 | severity, ISO PMID:18812439
- Mir221: IEP PMID:32157513
- Mir222: IEP PMID:32157513
- Mir31: ISO PMID:32104069
- Mir429: IEP PMID:32157513
- Mir494: ISO PMID:28055013
- Mitf (melanocyte inducing transcription factor): ISO from ClinVar PMID:25741868
- Mki67: ISO PMID:21880954 | disease progression, ISO PMID:22004841
- Mlh1 (mutL homolog 1): ISO from ClinVar PMID:10446963; ISO from ClinVar PMID:16142001
- Mme: ISO from ClinVar PMID:25741868
- Mmp1: ISO PMID:18366705 | disease progression, ISO PMID:21835023 | susceptibility, ISO PMID:12473595
- Mmp3: ISO PMID:17058024
- Mmp8: disease progression, ISO PMID:17974962; ISO PMID:18366705
- Mre11: ISO from ClinVar PMID:23080121
- Msh2: ISO from ClinVar PMID:10080150; ISO from ClinVar PMID:10422993 | susceptibility, ISO PMID:16252083
- Msh6: ISO from ClinVar PMID:10508506; ISO from ClinVar PMID:15236168
- Muc1: ISO PMID:8869094
- Mutyh: ISO from ClinVar PMID:25741868
- Myc: IEP PMID:22614519; ISS from MouseDO | severity, ISO PMID:10706127
- Myd88: exacerbates, ISO PMID:26596839
- Myo5a: ISO from ClinVar PMID:25741868
- Nbn: ISO from ClinVar PMID:10398434; ISO from ClinVar PMID:11952644 | disease progression, ISO PMID:17337132 | susceptibility, ISO PMID:17899368; ISO PMID:17932350
- Ncoa3: IDA PMID:20051871
- Ncoa6: ISO PMID:10567404
- Ncor2: disease progression, ISO PMID:19904269
- Nf1: ISO from ClinVar PMID:10712197
- Nf2: ISO from ClinVar PMID:25741868
- Nfkb1: treatment, ISO PMID:28797847
- Nme1 (NME/NM23 nucleoside diphosphate kinase 1): disease progression, ISO PMID:8605098
- Nod2: susceptibility, ISO PMID:16267612
- Nos3: disease progression, ISO PMID:17891484 | susceptibility, ISO PMID:17063466
- Notch2: ISO from ClinVar PMID:25741868
- Nqo1: IEP PMID:28264783; ISO from ClinVar PMID:10393869; ISO PMID:23897704
- Nqo2: susceptibility, ISO from OMIM
- Nuf2: disease progression, ISO PMID:31140425; ISO PMID:31198978
- Ogg1: ISO PMID:11536371; ISO PMID:16614128 | disease progression, ISO PMID:24395279 | susceptibility, ISO PMID:21153698; ISO PMID:24076439; ISO PMID:24606430
- Pak1: ISO PMID:16705121; ISO PMID:17486065; ISO PMID:28055013
- Palb2: ISO from ClinVar PMID:100849; ISO from ClinVar PMID:16199547; ISO from ClinVar PMID:17200668; 6 more
- Pdgfa: ISO PMID:8619189
- Pdgfb: ISO from ClinVar PMID:25741868
- Pdgfrb: ISO PMID:17390053
- Pgf: disease progression, ISO PMID:22270936
- Phb1: ISO from ClinVar | susceptibility, ISO from OMIM; ISO PMID:11377649
- Pik3ca: ISO from OMIM; ISO from ClinVar PMID:15016963; ISS from MouseDO
- Plau: ISO PMID:22296682 | treatment, IDA PMID:19500378
- Plcg1: ISO PMID:9703922
- Plpp4: ISO PMID:16818692
- Pmepa1: ISO PMID:14639658
- Pms1: ISO from ClinVar PMID:25741868
- Pms2: ISO from ClinVar PMID:10479499; ISO from ClinVar PMID:15256438; ISO PMID:17394628
- Pold1: ISO from ClinVar PMID:23376243
- Pole: ISO from ClinVar PMID:23263490
- Polh: ISO from ClinVar PMID:25741868
- Polq: ISO from ClinVar PMID:25741868
- Pon1: susceptibility, ISO PMID:17428620
- Ppm1d: ISO from OMIM
- Ppp2r2b (protein phosphatase 2, regulatory subunit B, beta): disease progression, ISO PMID:20669227
- Pramex1: ISO PMID:17624586
- Prkaa1: ISO PMID:22562547
- Psen2 (presenilin 2): susceptibility, ISO PMID:16474849
- Pten: ISO from ClinVar PMID:10866302; ISO from ClinVar PMID:11918710; ISO PMID:9345101; 1 more | disease progression, ISO PMID:12055674
- Ptges3: ISO PMID:20847343
- Ptgs1 (prostaglandin-endoperoxide synthase 1): ISO PMID:9521170
- Ptk2b: ISO PMID:16457699
- Ptpn13 (protein tyrosine phosphatase, non-receptor type 13): susceptibility, ISO PMID:24338422
- Ptprk: ISO from ClinVar PMID:25741868
- Rac1: ISO PMID:22345078 | exacerbates, ISO PMID:25557791
- Rad50: ISO from ClinVar PMID:16385572
- Rad51: ISO from OMIM; ISO PMID:17942895 | resistance, ISO PMID:17301259 | susceptibility, ISO PMID:16624550; ISO PMID:17180310; ISO PMID:17999359; 1 more
- Rad51b (RAD51 paralog B): ISO from ClinVar PMID:16778173
- Rad51c: ISO from ClinVar PMID:17576681
- Rad51d: ISO from ClinVar PMID:10749867; ISO from ClinVar PMID:25741868
- Rad54l: ISO from OMIM; ISO from ClinVar PMID:25741868
- Ralgds: ISO from ClinVar PMID:25741868
- Rassf1: ISO PMID:18425370 | susceptibility, ISO PMID:18483325
- Rb1cc1: ISO from ClinVar; ISO from OMIM; ISO PMID:12068296
- Recql4: ISO from ClinVar PMID:25741868
- Rel: ISO PMID:10713699
- Relb: ISO PMID:21640702; ISO PMID:9724088
- Rerg: severity, ISO PMID:11533059
- Ret: ISO from ClinVar PMID:10646792
- Rfc1: ISO from ClinVar PMID:25741868
- Rhoa: disease progression, ISO PMID:18575772 | severity, ISO PMID:12237774
- Rhob (ras homolog family member B): severity, ISO PMID:12237774
- Rhoc: severity, ISO PMID:12237774
- Rnf20: ISO PMID:18832071
- RT1-Ba: ISO PMID:21245432
- RT1-Db1: ISO PMID:16799707 | susceptibility, ISO PMID:11349219
- Runx2: ISO PMID:32198086
- Runx3: ISO PMID:16818622
- Sdhc: ISO from ClinVar PMID:23175444
- Serpine1: ISO PMID:15448007
- Setd5: ISO PMID:35063407
- Shc1: ISO PMID:31202267
- Shmt1: resistance, ISO PMID:17896178
- Six1: severity, ISO PMID:9770533
- Skp2: ISO PMID:19350629
- Slc22a18: ISO from ClinVar; ISO from OMIM
- Slx4 (SLX4 structure-specific endonuclease subunit): ISO from ClinVar
- Smad4: ISO from ClinVar PMID:28492532
- Smad7: ISO from ClinVar PMID:25741868
- Smarca4: ISO from ClinVar; ISS from MouseDO
- Sncg (synuclein, gamma): disease progression, ISO PMID:16821081
- Snw1: susceptibility, ISO PMID:19377877
- Sod2: ISO PMID:15883815
- Sox2: disease progression, ISO PMID:21822303; ISO PMID:22832207 | treatment, ISO PMID:22561374
- Sp100: ISO from ClinVar PMID:25741868
- Spint1: severity, ISO PMID:14734471
- Srsf5: severity, ISO PMID:17651715
- Stat1: ISS from MouseDO | disease progression, ISO PMID:17868458
- Stat3: disease progression, ISO PMID:22374428 | susceptibility, ISO PMID:17639043 | treatment, ISO PMID:15374974; ISO PMID:21740845
- Stk11: ISO from ClinVar PMID:10429655; ISO from ClinVar PMID:17711506
- Sult1a1: ISO PMID:16175316
- Sult1e1: susceptibility, ISO PMID:15894657; ISO PMID:17372239
- Syt13: severity, ISO PMID:36630025
- Tacc3: ISO from ClinVar PMID:25741868
- Tcf7l2: susceptibility, ISO PMID:24338422
- Terc: ISO PMID:11051224
- Terf1: ISO PMID:18720522
- Tert: ISO from ClinVar PMID:20301779
- Tes: ISO from ClinVar PMID:25741868 | disease progression, ISO PMID:22957844 | severity, ISO PMID:23715752
- Tet2: ISO PMID:30713804
- Tfrc: ISO PMID:14965443; ISO from ClinVar PMID:25741868 | severity, ISO PMID:11299801
- Tgfb1: ISO PMID:7543740 | disease progression, ISO PMID:18075785 | severity, ISO PMID:20640597 | susceptibility, ISO PMID:20232138 | treatment, ISO PMID:2021547
- Thra: ISO PMID:12082618
- Thrb: IDA PMID:20082849; ISO PMID:12082618
- Timp1: disease progression, ISO PMID:17114213; ISO PMID:17478562; ISO PMID:18172859
- Timp3 (TIMP metallopeptidase inhibitor 3): disease progression, ISO PMID:16256342
- Tk1: ISO PMID:10883887
- Tlr2: susceptibility, ISO PMID:22560646
- Tlr4: susceptibility, ISO PMID:22560646; ISO PMID:23510418
- Tlr9: ISO PMID:18922969
- Tlx3: ISO from ClinVar PMID:25741868
- Tnc: ISO from ClinVar PMID:25741868
- Tnf: ISO PMID:19967414 | susceptibility, ISO PMID:17216494; ISO PMID:18409070
- Tnfaip3: ameliorates, ISO PMID:28892081
- Tp53: ISO from OMIM; ISO from ClinVar PMID:10064694; ISO from ClinVar PMID:10408787; 4 more
- Tp73: ISO PMID:11103943; ISO PMID:11139314; ISO PMID:14732927 | disease progression, ISO PMID:16950799
- Tsc1: ISO from ClinVar PMID:25741868 | disease progression, ISO PMID:15951164
- Tsc2: disease progression, ISO PMID:15951164
- Tsg101: ISO PMID:17369844 | disease progression, ISO PMID:10930114 | severity, ISO PMID:10618725
- Tut4: severity, ISO PMID:21453498
- Twist1: disease progression, ISO PMID:27524420
- Tyr: ISO from ClinVar PMID:10766867; ISO from ClinVar PMID:1429711
- Ubr5: exacerbates, ISO PMID:28330927
- Ugt1a1: ISO PMID:16637266
- Ung: ISO from ClinVar PMID:25741868
- Urod: ISO PMID:2276414
- Vdr: ISO PMID:11461072; ISO PMID:15328186; ISO PMID:18419802; 3 more | disease progression, ISO PMID:19124512; ISO PMID:23554871 | onset, ISO PMID:19588543
- Vti1a (vesicle transport through interaction with t-SNAREs 1A): ISO from ClinVar PMID:25741868
- Wif1 (Wnt inhibitory factor 1): ISO PMID:16501252
- Wnt2: ISO PMID:15736421
- Wnt7b: ISO PMID:15492823
- Wnt9a: ISO PMID:11713592
- Wrap53: ISO from ClinVar; ISO PMID:26460974
- Wrn: ISO from ClinVar PMID:10069711; ISO PMID:17301258; ISO PMID:19205873
- Wt1: disease progression, ISO PMID:19407365
- Wwox (WW domain-containing oxidoreductase): ISO from ClinVar PMID:25741868
- Xiap: ISO PMID:19563669
- Xpo5: susceptibility, ISO PMID:21552306
- Xrcc2: ISO from ClinVar PMID:25330149
- Xrcc3 (X-ray repair cross complementing 3): ISO from OMIM
- Zfhx3: exacerbates, ISO PMID:33217982
- Zfp36 (zinc finger protein 36): disease progression, ISO PMID:32248342

Genes annotated directly: ISS from MouseDO (5):
- Erbb2 (erb-b2 receptor tyrosine kinase 2)
- Espl1 (extra spindle pole bodies like 1, separase)
- Hgf (hepatocyte growth factor)
- Met (MET proto-oncogene, receptor tyrosine kinase)
- Wnt1 (Wnt family member 1)

Shown not to apply (27):
- Igfbp3 : no association, ISO PMID:12925957
- Cav1 : no association, ISO PMID:21965771
- Cyp1a1 : no association, ISO PMID:12496044; ISO PMID:17603290; ISO PMID:9426059
- Adipoq : no association, ISO PMID:19723917
- Cyp3a2 (cytochrome P450, family 3, subfamily a, polypeptide 2): no association, ISO PMID:15180491
- Igfbp6 : no association, ISO PMID:17287408
- Tgfb1 : no association, ISO PMID:17848193; ISO PMID:20157775
- Phb1 : no association, ISO PMID:14652295
- Igfbp1 : no association, ISO PMID:17287408
- Vdr : no association, ISO PMID:11461072; ISO PMID:14749534; ISO PMID:23300018
- Il18 : no association, ISO PMID:19152241
- Esr1 : no association, ISO PMID:15034868; ISO PMID:20846920
- F5 : no association, ISO PMID:25407022
- Esr2 : no association, ISO PMID:19321582
- Bard1 : no association, ISO PMID:16333312; ISO PMID:17333333; ISO PMID:17972171
- Wrap53 : no association, ISO PMID:25134915
- Nos3 : no association, ISO PMID:16807677
- Comt : no association, ISO PMID:15285606
- Tlr4 : no association, ISO PMID:19810822
- Adipor2 (adiponectin receptor 2)
- Ogg1 : no association, ISO PMID:11536371; ISO PMID:16492928; ISO PMID:16614128; 2 more
- Tnf : no association, ISO PMID:11841482; ISO PMID:17216494
- Apoe : no association, ISO PMID:16752225
- Rnasel (ribonuclease L): no association, ISO PMID:15330212
- Hfe : no association, ISO PMID:15894659
- Tp73 : no association, ISO PMID:10634515
- Adipor1 : no association, ISO PMID:19723917

Disease: breast cancer
An organ system cancer that originates in the mammary gland.
Identifier: DOID:1612
Synonyms: BRCATA; breast malignant neoplasms; breast malignant tumor; breast malignant tumors; cancer of breast; malignant neoplasm breast
Parent terms: is a organ system cancer; is a Breast Neoplasms
Child terms with annotated genes: female breast cancer (10); HER2 negative breast cancer (13); hormone receptor-positive breast cancer (3); hormone receptor-negative breast cancer (14); male breast cancer (2); breast sarcoma (3); breast carcinoma (316); hereditary breast ovarian cancer syndrome (180); Breast Cancer, Familial (6768)
